HP_NEGATIVISM
Homo sapiens, MSigDB 2026.2.Hs, Human Phenotype Ontology

Negativism. Opposing or not responding to instructions or external stimuli. []

Exact source: HP:0410291

Members (8):
- HTR2A (5-hydroxytryptamine receptor 2A)
- CHI3L1 (chitinase 3 like 1)
- DAOA (D-amino acid oxidase activator)
- MTHFR (methylenetetrahydrofolate reductase)
- DRD3 (dopamine receptor D3)
- RTN4R (reticulon 4 receptor)
- APOL2 (apolipoprotein L2)
- SYN2 (synapsin II)
